# 6-sulfoquinovose(1-) catabolic process

Organism: Escherichia coli K-12
Source: Gene Ontology annotations
Aspect: biological process
Evidence codes: IBA biological aspect of ancestor; IEA electronic annotation; IEP expression pattern; IMP mutant phenotype

The chemical reactions and pathways resulting in the breakdown of 6-sulfoquinovose(1-).

Genes annotated directly (5):
- yihR (putative sulfoquinovose mutarotase YihR): acts upstream of or within, IEP PMID:24463506
- yihS (sulfoquinovose isomerase): acts upstream of or within, IMP PMID:24463506 | involved in, IEA
- yihT (6-deoxy-6-sulfofructose-1-phosphate aldolase): acts upstream of or within, IMP PMID:24463506 | involved in, IEA; IBA
- yihU (3-sulfolactaldehyde reductase): acts upstream of or within, IEP PMID:24463506 | involved in, IEA
- yihV (6-deoxy-6-sulfofructose kinase): acts upstream of or within, IMP PMID:24463506 | involved in, IEA

Identifier: GO:1902777
Synonyms: 6-sulfoquinovose(1-) breakdown; 6-sulfoquinovose(1-) catabolism; 6-sulfoquinovose(1-) degradation
Parent terms: is a sulfur compound catabolic process; is a carbohydrate derivative catabolic process
